Compounds and their targets, DGIdb
Organism: Homo sapiens

KU60648: MLH1 (JAX-CKB); MSH3 (JAX-CKB); MSH6 (JAX-CKB)
COMPOUND 56 [PMID: 36136378]: MLKL (inhibitor; GuideToPharmacology)
MLKL COMPOUND 1: MLKL (inhibitor; GuideToPharmacology); KDR (inhibitor; GuideToPharmacology); YES1 (DTC)
SR-0813: MLLT1 (inhibitor; GuideToPharmacology)
GSK-326416: MLNR (TTD)
DS-3801: MLNR (TTD)
GSK-1322888: MLNR (TTD)
TZP-202: MLNR (TTD)
RWJ-68023: MLNR (TTD)
KOS-2187: MLNR (TTD, TdgClinicalTrial)
MITEMCINAL: MLNR (TdgClinicalTrial)
ATILMOTIN: MLNR (agonist; ChEMBL)
CAMICINAL: MLNR (agonist; ChEMBL, GuideToPharmacology, TTD)
MITEMCINAL FUMARATE: MLNR (agonist; ChEMBL, TTD)
[125I]MOTILIN (HUMAN): MLNR (agonist; GuideToPharmacology)
MOTILIN-(1-13) (HUMAN): MLNR (agonist; GuideToPharmacology)
MOTILIN-(1-11) (HUMAN): MLNR (agonist; GuideToPharmacology)
[L-BPA5,ILE13]MOTILIN (HUMAN): MLNR (agonist; GuideToPharmacology)
MOTILIN-(1-12) (HUMAN): MLNR (agonist; GuideToPharmacology)
MOTILIN-(2-22) (HUMAN): MLNR (agonist; GuideToPharmacology)
MOTILIN-(1-19) (HUMAN): MLNR (agonist; GuideToPharmacology)
KOS1326: MLNR (agonist; GuideToPharmacology)
DS-3801B FREE BASE: MLNR (agonist; GuideToPharmacology)
ME67: MLNR (agonist; GuideToPharmacology)
ME4: MLNR (agonist; GuideToPharmacology)
ME36: MLNR (agonist; GuideToPharmacology)
[NLEU13,GLU14]MOTILIN (HUMAN): MLNR (agonist; GuideToPharmacology)
EM-523: MLNR (agonist; GuideToPharmacology)
[LEU13]MOTILIN (HUMAN): MLNR (agonist; GuideToPharmacology)
[PHE3,LEU13]MOTILIN (HUMAN): MLNR (agonist; GuideToPharmacology)
[D-BPA5,ILE13]MOTILIN (HUMAN): MLNR (agonist; GuideToPharmacology)
[BPA1,ILE13]MOTILIN (HUMAN): MLNR (agonist; GuideToPharmacology)
MOTILIN: MLNR (agonist; GuideToPharmacology, TTD)
MA-2029: MLNR (inhibitor; GuideToPharmacology)
OHM-11526: MLNR (inhibitor; GuideToPharmacology)
COMPOUND 10H [PMID: 20832306]: MLYCD (inhibitor; GuideToPharmacology)
Pfizer 4: MME (TTD)
CD10-CART: MME (TTD)
SACUBITRIL/VALSARTAN: MME (TTD)
TD-0714: MME (TTD)
